Compound: PD230377
Species: Homo sapiens
Database: Probes & Drugs

Targets (11):
- KMT2A (lysine methyltransferase 2A): biochemical pActivity 4.45
- MAPT (microtubule associated protein tau): biochemical pActivity 5.55
- MEN1 (menin 1): biochemical pActivity 4.55
- POLB (DNA polymerase beta): biochemical pActivity 6.8
- TGR: biochemical pActivity 4.45
- POS-1: biochemical pActivity 4.78
- IMPA1 (inositol monophosphatase 1): biochemical pActivity 4.55
- NTSR1 (neurotensin receptor 1): biochemical pActivity 5.38
- MEX-5: biochemical pActivity 4.92
- ALDH1A1 (aldehyde dehydrogenase 1 family member A1): biochemical pActivity 4.8
- GAA (alpha glucosidase): biochemical pActivity 4.65
